Compounds and their targets, Probes & Drugs
Organism: Homo sapiens
Each line gives the genes, then the name.

IKBKB (biochemical pActivity 5.8); CHUK (biochemical pActivity 4.9) -> GSK586581A
IKBKB (biochemical pActivity 6.01) -> OSM-S-123
IKBKB (biochemical pActivity 6.59); CHUK (biochemical pActivity 7.4) -> PD082321
IKBKB (biochemical pActivity 7.0); CHUK (biochemical pActivity 6.4) -> HPN-01
IKBKB (biochemical pActivity 7.09); CHUK (biochemical pActivity 5.12) -> PD080754
IKBKB (biochemical pActivity 7.1) -> PD084437
IKBKB (biochemical pActivity 7.14) -> PD084931
IKBKB (biochemical pActivity 7.19); CHUK (biochemical pActivity 6.07) -> PD085224
IKBKB (biochemical pActivity 7.2); CHUK (biochemical pActivity 5.4) -> PD084155
IKBKB (biochemical pActivity 7.26); CHUK (biochemical pActivity 4.4) -> PD084177
IKBKB (biochemical pActivity 7.55); CHUK (biochemical pActivity 5.58) -> PD082532
IKBKB (biochemical pActivity 7.6); CHUK (biochemical pActivity 5.85) -> PD084000
IKBKB (biochemical pActivity 7.68); CHUK (biochemical pActivity 6.04) -> PD083790
IKBKB (biochemical pActivity 7.8); CHUK (biochemical pActivity 5.0) -> PD084686
IKBKB (biochemical pActivity 7.89); CHUK (biochemical pActivity 6.41) -> PD084963
IKBKB (biochemical pActivity 8.1); CHUK (biochemical pActivity 6.35) -> PD084006
IKBKB (biochemical pActivity 8.22); CHUK (biochemical pActivity 6.64) -> PD082422
IKBKB (biochemical pActivity 8.7) -> BAY 65-5811
IKBKB (cellular pActivity 4.7) -> LASSBio-1524
IKBKB (covalent) -> PD137707
IKBKB (covalent) -> PD137709
IKBKB (covalent) -> PD137710
IKBKB (covalent) -> PD137711
IKBKB (covalent) -> PD137712
IKBKB (covalent) -> PD137713
IKBKB (covalent) -> PD137714
IKBKB (covalent) -> PD137717
IKBKB (covalent) -> PD137718
IKBKB (covalent) -> PD137719
IKBKB (covalent) -> PD137720
IKBKB (covalent) -> PD137721
IKBKB (covalent) -> PD137723
IKBKB (covalent) -> PD137724
IKBKB (covalent) -> PD137725
IKBKB (covalent) -> PD137726
IKBKB (covalent; biochemical pActivity 4.01) -> PD137722
IKBKB (covalent; biochemical pActivity 5.07); KCNH2 (covalent) -> PD135395
IKBKB (covalent; biochemical pActivity 5.09) -> PD167958
IKBKB (covalent; biochemical pActivity 5.1); KCNH2 (covalent; biochemical pActivity 4.56; cellular pActivity 4.56) -> PD135398
IKBKB (covalent; biochemical pActivity 5.22) -> PD167953
